# Brain SNB-75 BTO:0004222 SNB75 NCI60

Organism: Homo sapiens
Source: Enrichr library ProteomicsDB 2020
Set type: proteins with high abundance in a cell line or tissue by mass spectrometry
Resource: https://www.proteomicsdb.org/

Genes (257):
A2M, ACTN1, ACTN4, ADAT1, AGAP1, AHDC1, AHSG, AIF1L, ALAD, AMOTL2, ANLN, ANXA1, ARF4, ARHGAP31, ARHGAP39, ARHGEF40, ARPC1A, B2M, B3GLCT, BARD1, BCOR, C9orf40, CALD1, CALU, CAP2,
CAPS, CASKIN2, CASZ1, CBR1, CBR3, CBX6, CD109, CDC42EP1, CDC42EP3, CDK5RAP2, CDKN2C, CEP78, CERCAM, CLIC4, CMPK2, CNN1, CNN2, CNN3, COL14A1, COL18A1, COL1A1, COL1A2, COL4A1, COL4A2, COL5A1,
COL5A2, COL6A1, COL6A2, COL7A1, COPZ2, CRIP2, CRTAP, CRYAB, CSPP1, CSRP1, CTSL, DAPK3, DPYSL4, DSTN, DTX3L, DYNLT3, EDIL3, EFEMP1, EFHD1, EHBP1, EIF5A2, EML1, ENAH, EPC1, EPS8,
ERF, ERP44, EVI5, EVI5L, FABP7, FAM114A1, FAM120C, FAM168A, FBLIM1, FBN1, FBXO11, FCER1G, FEZ2, FKBP7, FKBP9, FLNA, FN1, FNTB, GAS7, GDI1, GORAB, GPSM1, GRB10, GTF2IRD1, HABP4,
HDAC8, HLCS, HSPG2, HTRA1, IFIT1, IFIT3, IFITM3, IFT20, IGFBP7, IL18R1, IQGAP3, ISG15, ITGB8, KANK2, KCTD15, KDM6A, KIAA0930, KIF13A, KIF1B, KLHL22, LAMA4, LAMB1, LAMB2, LAMC1, LARP6,
LATS1, LBH, LGALS1, LIMCH1, LMTK2, LOXL2, LOXL3, LPP, MAGED1, MANSC1, MAP1B, MAPRE3, MARCKS, MDK, MICALL1, MICALL2, MTCL2, MTPN, MX1, MYH9, MYL6, MYL9, MZT1, NAV1, NCAPH2,
NDEL1, NEK1, NES, NFIC, NFIX, NNMT, NQO1, OASL, OSBPL6, P3H1, P3H2, P4HA2, PALLD, PARVA, PDE1C, PDE4DIP, PDLIM3, PDLIM5, PEA15, PEAK1, PFN2, PGM5, PHF12, PIN1, PLOD1,
PLOD2, PLXNA2, PLXNB1, PMM1, POLI, PPFIBP1, PRKAB2, PRKD1, PRSS23, PRUNE2, PSD3, PTAR1, PTGR1, RBFOX2, RBMS1, REST, RIGI, RILPL1, RPS6KC1, S100A6, S100B, SASH1, SDF2, SEC13, SEC14L2,
SENP6, SEPTIN8, SERPINH1, SH3PXD2A, SHROOM1, SIK2, SNX14, SNX18, SNX4, SOD1, SORBS2, SPA17, SPECC1L, SREBF2, STARD13, SULF2, SYDE1, SYNC, SYNJ1, TAB2, TAGLN, TAGLN2, TANC1, TBC1D13, TBC1D23,
TBC1D25, TBX3, TCEAL1, TCEAL3, TDRD7, TKT, TMOD1, TMSB10, TNC, TNRC18, TNRC6C, TNS3, TPCN1, TPM4, TRERF1, TRIM14, TRIM3, TTC21B, TUBB2A, TUBB2B, TUBGCP5, USP40, VCP, VIM, WDR1,
WDR47, WIPI1, WWC3, WWTR1, ZBTB2, ZER1, ZYX
